SEZ6 (Homo sapiens): relations recorded in MSigDB transcription factor motif sets

SEZ6 has its expression controlled by AHR; AR; CDX2; CEBPA; DBP; E2F1; E2F4; HNF1A; LEF1; MYOD1; MYOG; NF1; PAX4; PRRX2; RB1; REPIN1; REST; SP1; SREBF1; TCF12; TFAP4; TFDP1; VSX1; ZBTB14; ZEB1.